perichordal connective tissue
Danio rerio, ZFIN single-gene phenotypes, by affected structure or process

Portion of connective tissue which surrounds the notochord.

Identifier: ZFA:0001633
Parent terms: is a portion of connective tissue
Aspect: zebrafish anatomy

Genes whose perturbation gives this phenotype (2):
- col11a2 (collagen, type XI, alpha 2): (morphology) WT + MO1-col11a2 ZDB-PUB-090731-13
- col15a1a (collagen, type XV, alpha 1a): (disorganized) WT + MO1-col15a1a ZDB-PUB-080306-3; (decreased thickness) WT + MO1-col15a1a ZDB-PUB-080306-3
